# TG(22:0/20:2n6/18:1(11Z))

Organism: Homo sapiens
Source: Harmonizome dataset HMDB Metabolites of Enzymes
Set type: metabolite
Association: protein-metabolite associations by manual literature curation
Measurement: association by literature curation

Genes (34):
- DGAT2 (diacylglycerol O-acyltransferase 2)
- LIPG (lipase G, endothelial type)
- LPL (lipoprotein lipase)
- CPT2 (carnitine palmitoyltransferase 2)
- CD36 (CD36 molecule (CD36 blood group))
- MGLL (monoglyceride lipase)
- APOB (apolipoprotein B)
- LIPF (lipase F, gastric type)
- PNLIP (pancreatic lipase)
- MTTP (microsomal triglyceride transfer protein)
- PNLIPRP2 (pancreatic lipase related protein 2 (gene/pseudogene))
- LIPC (lipase C, hepatic type)
- CPT1A (carnitine palmitoyltransferase 1A)
- CPT1B (carnitine palmitoyltransferase 1B)
- APOA5 (apolipoprotein A5)
- P4HB (prolyl 4-hydroxylase subunit beta)
- LIPA (lipase A, lysosomal acid type)
- MOGAT3 (monoacylglycerol O-acyltransferase 3)
- PNPLA3 (patatin like domain 3, 1-acylglycerol-3-phosphate O-acyltransferase)
- APOA1 (apolipoprotein A1)
- LIPE (lipase E, hormone sensitive type)
- APOC3 (apolipoprotein C3)
- PLB1 (phospholipase B1)
- APOA4 (apolipoprotein A4)
- PNLIPRP1 (pancreatic lipase related protein 1)
- APOE (apolipoprotein E)
- PNPLA4 (patatin like domain 4, phospholipase and triacylglycerol lipase)
- DGAT1 (diacylglycerol O-acyltransferase 1)
- MOGAT2 (monoacylglycerol O-acyltransferase 2)
- MOGAT1 (monoacylglycerol O-acyltransferase 1)
- SLC27A1 (solute carrier family 27 member 1)
- CEL (carboxyl ester lipase)
- CES1 (carboxylesterase 1)
- CETP (cholesteryl ester transfer protein)

Link: http://www.hmdb.ca/metabolites/HMDB46685
